# Attenuated FAP

Organism: Homo sapiens
Source: Enrichr library Rare Diseases AutoRIF ARCHS4 Predictions
Set type: genes associated with a disease
Resource: https://amp.pharm.mssm.edu/geneshot/

Genes (200):
ABCE1, ACLY, ADIPOR2, AFG3L2, AHCY, ALDH18A1, AP1M2, ARFGEF2, ARHGAP11A, ARHGEF16, ATAD2, BAIAP2L1, BUB1, BUB1B, CALR, CANX, CAPRIN1, CCDC47, CCNA2, CCNB1, CCNE1, CCT3, CCT4, CCT5, CCT6A,
CCT7, CCT8, CD2AP, CDC20, CDC25A, CDC6, CDCA5, CERS2, CKAP5, CLTC, CNOT1, CSE1L, CTNNA1, CTNNAL1, CTNND1, DAG1, DARS2, DDB1, DDX21, DDX42, DHX9, DSG2, EIF3A, EIF3B, EIF3C,
EIF4G1, EPRS1, ESPL1, ESRP1, ETF1, EXO1, F11R, FANCI, FUBP3, FUCA2, G3BP1, GANAB, GARS1, GATA6, GCN1, GNG12, HDGF, HDLBP, HEATR1, HNRNPA2B1, HNRNPA3, HNRNPAB, HNRNPF, HNRNPU, HSD17B4,
HSP90B1, HSPA9, HSPD1, IARS1, IARS2, ICMT, IDH1, INCENP, IPO5, IPO7, JPT2, KDELR2, KIF20A, KIF23, KIF2C, KIF4A, KIFC1, KPNB1, LARP1, LARP4, LMAN1, LMNB1, LMNB2, LRPPRC, LRRC59,
LSR, MASTL, MCM3, MCM4, MCM7, MELK, MLEC, MMP15, MTFR1, MTHFD1, MYBL2, MYO1B, NAA50, NARS1, NCAPD2, NCAPG, NCAPG2, NDC1, NOMO1, NONO, NUP153, NUP205, OSBP, PAICS, PARP1,
PCK2, PDIA3, PDIA4, PDIA6, PHB1, PLCB3, PLK4, POR, PPM1G, PPP1CC, PRDX1, PRKDC, PRPF8, PSAT1, PTBP1, PTPN11, PYCR1, RAB17, RACGAP1, RAD23B, RCC1, RCC2, RFC3, RFWD3, RPN1,
RPN2, RRAS2, RRM1, RRM2, SACK1D, SEC61A1, SEPTIN10, SERBP1, SLC16A1, SLC1A5, SLC25A13, SLC38A2, SLC39A1, SLC39A14, SLC39A7, SMC4, SNX5, SPAG5, SRSF1, SSRP1, STIP1, STT3B, SUPT16H, SURF4, SYNCRIP,
TARS1, TEAD4, TFDP1, TJP2, TM9SF3, TMED2, TOPBP1, TPX2, TRIM28, TSR1, TWF1, UGP2, USO1, VCP, WDHD1, WDR43, WDR5, WWC2, XPO1, XPOT, XRCC5, XRCC6, YES1, ZDHHC5, ZNF664
